# glycolysis III

Organism: Mus musculus
Source: MouseCyc, ConsensusPathDB

Genes (26):
- Aldoa (aldolase A, fructose-bisphosphate)
- Aldoart1 (aldolase 1 A, retrogene 1)
- Aldoart2 (aldolase 1 A, retrogene 2)
- Aldob (aldolase B, fructose-bisphosphate)
- Aldoc (aldolase C, fructose-bisphosphate)
- Eno1 (enolase 1, alpha non-neuron)
- Eno1b (enolase 1B, retrotransposed)
- Eno2 (enolase 2, gamma neuronal)
- Eno3 (enolase 3, beta muscle)
- Eno4 (enolase 4)
- Gapdh (glyceraldehyde-3-phosphate dehydrogenase)
- Gapdh-ps15 (glyceraldehyde-3-phosphate dehydrogenase, pseudogene 15)
- Gapdhs (glyceraldehyde-3-phosphate dehydrogenase, spermatogenic)
- Gck (glucokinase)
- Gm6498 (predicted gene 6498)
- Gpi1 (glucose-6-phosphate isomerase 1)
- Pfkl (phosphofructokinase, liver, B-type)
- Pfkm (phosphofructokinase, muscle)
- Pfkp (phosphofructokinase, platelet)
- Pgam1 (phosphoglycerate mutase 1)
- Pgam2 (phosphoglycerate mutase 2)
- Pgk1 (phosphoglycerate kinase 1)
- Pgk2 (phosphoglycerate kinase 2)
- Pklr (pyruvate kinase liver and red blood cell)
- Pkm (pyruvate kinase, muscle)
- Tpi1 (triosephosphate isomerase 1)
